# AAR2

Organism: Homo sapiens
Source: miEAA, miRTarBase mature

microRNAs (31):
hsa-miR-1285-3p, hsa-miR-149-5p, hsa-miR-3064-5p, hsa-miR-3187-5p, hsa-miR-331-3p, hsa-miR-339-5p, hsa-miR-361-5p, hsa-miR-3685, hsa-miR-374a-3p, hsa-miR-384, hsa-miR-423-5p, hsa-miR-4276, hsa-miR-4292, hsa-miR-4330, hsa-miR-4640-3p, hsa-miR-4685-5p, hsa-miR-4794, hsa-miR-5094, hsa-miR-5189-5p, hsa-miR-5190, hsa-miR-578, hsa-miR-612, hsa-miR-6504-5p, hsa-miR-664a-5p, hsa-miR-6791-5p,
hsa-miR-6823-5p, hsa-miR-6837-5p, hsa-miR-6859-3p, hsa-miR-6860, hsa-miR-7113-5p, hsa-miR-939-3p
